Set: MAP3K10
Species: Homo sapiens
Database: Harmonizome dataset KEA Substrates of Kinases
Description: mitogen-activated protein kinase kinase kinase 10. The protein encoded by this gene is a member of the serine/threonine kinase family. This kinase has been shown to activate MAPK8/JNK and MKK4/SEK1, and this kinase itself can be phoshorylated, and thus activated by JNK kinases. This kinase functions preferentially on the JNK signaling pathway, and is reported to be involved in nerve growth factor (NGF) induced neuronal apoptosis. [provided by RefSeq, Jul 2008] (NCBI Entrez Gene Database, 4294)
Link: http://www.ncbi.nlm.nih.gov/gene/4294
Set type: kinase
Association: substrate-kinase associations from low-throughput or high-throughput phosphoproteomics data
Measurement: association by data aggregation

Genes (6):
CEACAM1, DYRK2, MAPK8IP1, MAPK8IP2, RAC1, TCF3
